# PMC6962646-mmc2.xlsx-StemCell Genesets 2018-ZNF117 ZNF117

Organism: Homo sapiens
Source: Enrichr library Rummagene transcription factors
Set type: gene sets mined from supplementary tables of open-access papers
Resource: https://rummagene.com/

Genes (117):
- ADAM15 (ADAM metallopeptidase domain 15)
- ADGRL4 (adhesion G protein-coupled receptor L4)
- AKAP12 (A-kinase anchoring protein 12)
- ALDH1A3 (aldehyde dehydrogenase 1 family member A3)
- ALDH3A2 (aldehyde dehydrogenase 3 family member A2)
- ALDOC (aldolase, fructose-bisphosphate C)
- ANPEP (alanyl aminopeptidase, membrane)
- ARFRP1 (ARF related protein 1)
- ARMCX4 (armadillo repeat containing X-linked 4)
- ATP11A (ATPase phospholipid transporting 11A)
- ATP2C1 (ATPase secretory pathway Ca2+ transporting 1)
- AZGP1 (alpha-2-glycoprotein 1, zinc-binding)
- BEX1 (brain expressed X-linked 1)
- BEX2 (brain expressed X-linked 2)
- BMPR1A (bone morphogenetic protein receptor type 1A)
- BST1 (bone marrow stromal cell antigen 1)
- C1QB (complement C1q B chain)
- CCNB2 (cyclin B2)
- CCNE1 (cyclin E1)
- CCNG1 (cyclin G1)
- CCR2 (C-C motif chemokine receptor 2)
- CD19 (CD19 molecule)
- CD70 (CD70 molecule)
- CD72 (CD72 molecule)
- CFH (complement factor H)
- CHI3L1 (chitinase 3 like 1)
- CHN2 (chimerin 2)
- CLDN10 (claudin 10)
- CLEC1B (C-type lectin domain family 1 member B)
- CNTNAP3 (contactin associated protein family member 3)
- CNTNAP3B (contactin associated protein family member 3B)
- CNTNAP3C (contactin associated protein family member 3C)
- CRHBP (corticotropin releasing hormone binding protein)
- CXCL1 (C-X-C motif chemokine ligand 1)
- CXCL2 (C-X-C motif chemokine ligand 2)
- CXCL3 (C-X-C motif chemokine ligand 3)
- CYP24A1 (cytochrome P450 family 24 subfamily A member 1)
- DCUN1D1 (defective in cullin neddylation 1 domain containing 1)
- DNAJC10 (DnaJ heat shock protein family (Hsp40) member C10)
- DPH2 (diphthamide biosynthesis 2)
- DRAM1 (DNA damage regulated autophagy modulator 1)
- DSC2 (desmocollin 2)
- DST (dystonin)
- DUSP3 (dual specificity phosphatase 3)
- EARS2 (glutamyl-tRNA synthetase 2, mitochondrial)
- EMID1 (EMI domain containing 1)
- EXT1 (exostosin glycosyltransferase 1)
- FCHO1 (FCH and mu domain containing endocytic adaptor 1)
- FN1 (fibronectin 1)
- FOLR2 (folate receptor beta)
- FOLR3 (folate receptor gamma)
- GABRR2 (gamma-aminobutyric acid type A receptor subunit rho2)
- GNAS (GNAS complex locus)
- GZMA (granzyme A)
- HACD2 (3-hydroxyacyl-CoA dehydratase 2)
- HAUS7 (HAUS augmin like complex subunit 7)
- HLF (HLF transcription factor, PAR bZIP family member)
- HTR2C (5-hydroxytryptamine receptor 2C)
- KHDRBS3 (KH RNA binding domain containing, signal transduction associated 3)
- LAPTM4B (lysosomal protein transmembrane 4 beta)
- LILRA5 (leukocyte immunoglobulin like receptor A5)
- LPIN1 (lipin 1)
- MAD2L1 (mitotic arrest deficient 2 like 1)
- MAL (mal, T cell differentiation protein (MAL blood group))
- MAMDC2 (MAM domain containing 2)
- MAP1A (microtubule associated protein 1A)
- MED8 (mediator complex subunit 8)
- MEF2C (myocyte enhancer factor 2C)
- MINPP1 (multiple inositol-polyphosphate phosphatase 1)
- MPPE1 (metallophosphoesterase 1)
- MYB (MYB proto-oncogene, transcription factor)
- MYL4 (myosin light chain 4)
- NAALAD2 (N-acetylated alpha-linked acidic dipeptidase 2)
- NAE1 (NEDD8 activating enzyme E1 subunit 1)
- NGF (nerve growth factor)
- NKG7 (natural killer cell granule protein 7)
- P2RX5 (purinergic receptor P2X 5)
- PACSIN2 (protein kinase C and casein kinase substrate in neurons 2)
- PEX16 (peroxisomal biogenesis factor 16)
- PF4 (platelet factor 4)
- PF4V1 (platelet factor 4 variant 1)
- PIK3C2B (phosphatidylinositol-4-phosphate 3-kinase catalytic subunit type 2 beta)
- PIPOX (pipecolic acid and sarcosine oxidase)
- PKHD1L1 (PKHD1 like 1)
- PREX2 (phosphatidylinositol-3,4,5-trisphosphate dependent Rac exchange factor 2)
- PTGDS (prostaglandin D2 synthase)
- RAB32 (RAB32, member RAS oncogene family)
- RABGAP1 (RAB GTPase activating protein 1)
- RALGPS2 (Ral GEF with PH domain and SH3 binding motif 2)
- RASA4 (RAS p21 protein activator 4)
- RASA4B (RAS p21 protein activator 4B)
- RHCE (Rh blood group CcEe antigens)
- RHD (Rh blood group D antigen)
- RIPPLY3 (ripply transcriptional repressor 3)
- RORA (RAR related orphan receptor A)
- RPA2 (replication protein A2)
- S100A9 (S100 calcium binding protein A9)
- SELL (selectin L)
- SGCE (sarcoglycan epsilon)
- SGPL1 (sphingosine-1-phosphate lyase 1)
- SHROOM1 (shroom family member 1)
- SLC29A1 (solute carrier family 29 member 1 (Augustine blood group))
- SMARCD3 (SWI/SNF related BAF chromatin remodeling complex subunit D3)
- SPOCK2 (SPARC (osteonectin), cwcv and kazal like domains proteoglycan 2)
- ST8SIA1 (ST8 alpha-N-acetyl-neuraminide alpha-2,8-sialyltransferase 1)
- STAT3 (signal transducer and activator of transcription 3)
- TAL1 (TAL bHLH transcription factor 1, erythroid differentiation factor)
- TBX21 (T-box transcription factor 21)
- TDRD6 (tudor domain containing 6)
- TMEM200A (transmembrane protein 200A)
- TMEM204 (transmembrane protein 204)
- TMEM40 (transmembrane protein 40)
- TRIB2 (tribbles pseudokinase 2)
- TUBB6 (tubulin beta 6 class V)
- UROD (uroporphyrinogen decarboxylase)
- VAV2 (vav guanine nucleotide exchange factor 2)
- VWA3B (von Willebrand factor A domain containing 3B)

Study: PMC6962646
